positive regulation of peroxisome proliferator activated receptor signaling pathway
Canis lupus familiaris, Gene Ontology annotations

Any process that activates or increases the frequency, rate or extent of the peroxisome proliferator activated receptor signaling pathway.

Identifier: GO:0035360
Synonyms: positive regulation of peroxisome proliferator activated receptor signalling pathway; positive regulation of peroxisome proliferator-activated receptor signaling pathway; positive regulation of PPAR signaling pathway
Parent terms: is a regulation of peroxisome proliferator activated receptor signaling pathway; is a positive regulation of intracellular signal transduction
Regulates: positively regulates peroxisome proliferator activated receptor signaling pathway
Aspect: biological process
Evidence codes: IEA electronic annotation

Genes annotated directly (3):
- ASXL2 (ASXL transcriptional regulator 2): involved in, IEA
- CITED2 (Cbp/p300 interacting transactivator with Glu/Asp rich carboxy-terminal domain 2): involved in, IEA
- GPS2 (G protein pathway suppressor 2): involved in, IEA
